GOBP_PHOTOTRANSDUCTION_VISIBLE_LIGHT
Mus musculus, MSigDB 2026.2.Mm, GO biological process

phototransduction, visible light

Exact source: GO:0007603

Members (14):
Aipl1 Arr3 Gnat1 Gnat2 Gnat3 Gnb1 Gnb3 Grk1 Gucy2e Opn4 Pcp2 Pde6c Rgs9 Rho
